# Nrip1

Organism: Mus musculus
Source: miEAA, miRTarBase mature

microRNAs (4):
mmu-miR-346-5p, mmu-miR-33-5p, mmu-miR-17-5p, mmu-miR-758-3p
